microRNA set: GUGAUAC
Species: Gallus gallus
Database: miEAA, miRBase Seed family mature

microRNAs (1):
gga-miR-6669-5p
